Organism: Rattus norvegicus
Source: Rat Genome Database, Mammalian Phenotype annotations

Genes whose perturbation gives this phenotype (3):
- Atp7b (ATPase copper transporting beta): PMID:17303181
- Apoe (apolipoprotein E): PMID:30796231
- Gja8 (gap junction protein, alpha 8): PMID:27871290

Phenotype: decreased circulating HDL cholesterol level
reduced amount in the blood of the small lipoprotein:cholesterol complex that transports cholesterol out of the arteries and to the liver for reprocessing or excretion
Identifier: MP:0000186
Synonyms: low circulating HDL cholesterol level; reduced circulating HDL level
Parent terms: is a abnormal circulating HDL cholesterol level; is a decreased circulating cholesterol level
